MRPL24
Homo sapiens, Enrichr library huMAP

Set type: proteins that physically interact with the named protein or belong to its complex
Resource: http://proteincomplexes.org/

Genes (26):
MRPL10, MRPL12, MRPL13, MRPL14, MRPL19, MRPL2, MRPL21, MRPL22, MRPL28, MRPL3, MRPL30, MRPL32, MRPL34, MRPL38, MRPL4, MRPL43, MRPL47, MRPL48, MRPL50, MRPL54, MRPL55, MRPL58, MRPL9, MRPS18A, MTERF3,
RCC1L
